Organism: Homo sapiens
Source: Harmonizome dataset TargetScan Predicted Conserved microRNA Targets
Set type: microRNA
Association: target gene-microRNA associations predicted using conserved miRNA seed sequences
Measurement: association by computational motif search

Genes (15):
MARVELD1 NRG2 SCRT2 PRRT2 PIGA NR2C2 DNAL4 NSD2 N4BP1 TBL1XR1 PLPPR2 PAX2 LARP1 ACAN MNT

Gene list: hsa-miR-4746-5p
Link: http://www.targetscan.org/cgi-bin/targetscan/vert_70/targetscan.cgi?mirg=hsa-miR-4746-5p
